GO term: protein-N-terminal-glutamate acetyltransferase activity
Species: Schizosaccharomyces pombe
Database: Gene Ontology annotations
Description: Catalysis of the reaction: acetyl-CoA + N-terminal L-glutamate in peptide = CoA + N-acetyl-L-glutamate-peptide.
Identifier: GO:1990190
Synonyms: peptide-glutamate-alpha-N-acetyltransferase activity; protein-N-terminal-glutamate-alpha-N-acetyltransferase activity
Parent terms: is a protein-N-terminal amino-acid acetyltransferase activity
Aspect: molecular function
Evidence codes: IDA direct assay

Genes annotated directly (1):
- naa10 (NatA N-acetyltransferase complex catalytic subunit Naa10): enables, IDA PMID:23912279
